Smooth Muscle Cell Heart CL:0000192
Mus musculus, Enrichr library Tabula Muris

Set type: marker genes of a cell type
Resource: https://tabula-muris.ds.czbiohub.org/

Genes (82):
Lmod1 Il34 Gja4 Tbx2 Sncg Pde4c Rerg Rgs4 Adra2b Coxfa4l2 Il2ra Cpm Pdgfrb Tpm2 Slc38a11 Parm1 Abcc9 Vtn Higd1b Gjc1 Agap2 Ddit4l Ano1 Myo1b Trpc3
Kcnj8 Slc12a2 Ednra Lin7a Ifitm1 Steap4 Bcar3 Rasl11a Slc4a8 Aspn Daam2 Colec11 Arhgef17 Aoc3 Gucy1a2 Gprc5c Kcnmb1 Emid1 Enpep Itga7 Kcne4 Rab37 Notch3 Cox4i2 Nxph4
Mcam Nrxn1 Dgkb Casq2 Rasl12 Phox2a Nr2f2 Ace2 Adcy6 Rbpms2 Slc16a12 Myh11 Cobll1 Mylk Nrip2 Hrk Ephx3 Cspg4 Rgs5 Atp1b2 Klhl23 Rasgrp2 Thy1 P2ry14 Rdh5
Bhlhe22 Iqsec3 Scn3a Des Egflam Serpini1 Chn1
